Organism: Xenopus laevis
Source: Alliance of Genome Resources disease annotations
Evidence codes: IEA electronic annotation

Associated genes (2):
- cpa6.L (carboxypeptidase A6 L homeolog): implicated via orthology, IEA based on CPA6 (Hsa)
- cpa6.S (carboxypeptidase A6 S homeolog): implicated via orthology, IEA based on CPA6 (Hsa)

Disease: familial temporal lobe epilepsy 5
A temporal lobe epilepsy that has material basis in heterozygous mutation in the CPA6 gene on chromosome 8q13.
Identifier: DOID:0060752
Synonyms: ETL5
Parent terms: is a autosomal dominant disease; is a autosomal recessive disease; is a temporal lobe epilepsy
